# hsa-miR-4265

Organism: Homo sapiens
Source: Harmonizome dataset TargetScan Predicted Conserved microRNA Targets
Set type: microRNA
Association: target gene-microRNA associations predicted using conserved miRNA seed sequences
Measurement: association by computational motif search

Genes (105):
- PRM2 (protamine 2)
- FREM3 (FRAS1 related extracellular matrix 3)
- TCHH (trichohyalin)
- EIF3J (eukaryotic translation initiation factor 3 subunit J)
- PCDH17 (protocadherin 17)
- VWF (von Willebrand factor)
- PLXNA1 (plexin A1)
- ASB7 (ankyrin repeat and SOCS box containing 7)
- TEAD1 (TEA domain transcription factor 1)
- KCNN3 (potassium calcium-activated channel subfamily N member 3)
- NOTCH4 (notch receptor 4)
- SLC31A1 (solute carrier family 31 member 1)
- MAPT (microtubule associated protein tau)
- ZFHX2 (zinc finger homeobox 2)
- ADCK1 (aarF domain containing kinase 1)
- LARP1 (La ribonucleoprotein 1, translational regulator)
- STX7 (syntaxin 7)
- PLEKHM1 (pleckstrin homology and RUN domain containing M1)
- RAB6A (RAB6A, member RAS oncogene family)
- PABIR1 (PP2A Aalpha (PPP2R1A) and B55A (PPP2R2A) interacting phosphatase regulator 1)
- TNRC6A (trinucleotide repeat containing adaptor 6A)
- LRATD2 (LRAT domain containing 2)
- WIZ (WIZ zinc finger)
- QTRT2 (queuine tRNA-ribosyltransferase accessory subunit 2)
- TANC2 (tetratricopeptide repeat, ankyrin repeat and coiled-coil containing 2)
- TAB2 (TGF-beta activated kinase 1 (MAP3K7) binding protein 2)
- CSRNP3 (cysteine and serine rich nuclear protein 3)
- TRIM9 (tripartite motif containing 9)
- RORA (RAR related orphan receptor A)
- ANAPC7 (anaphase promoting complex subunit 7)
- ZBTB38 (zinc finger and BTB domain containing 38)
- NCSTN (nicastrin)
- KPNA1 (karyopherin subunit alpha 1)
- TET1 (tet methylcytosine dioxygenase 1)
- RERE (arginine-glutamic acid dipeptide repeats)
- LFNG (LFNG O-fucosylpeptide 3-beta-N-acetylglucosaminyltransferase)
- CNNM4 (cyclin and CBS domain divalent metal cation transport mediator 4)
- SLC30A7 (solute carrier family 30 member 7)
- GNB2 (G protein subunit beta 2)
- ELAVL1 (ELAV like RNA binding protein 1)
- YWHAZ (tyrosine 3-monooxygenase/tryptophan 5-monooxygenase activation protein zeta)
- UBE2R2 (ubiquitin conjugating enzyme E2 R2)
- NEXMIF (neurite extension and migration factor)
- STARD3 (StAR related lipid transfer domain containing 3)
- DHDDS (dehydrodolichyl diphosphate synthase subunit)
- ZNF213 (zinc finger protein 213)
- FGF1 (fibroblast growth factor 1)
- CENPP (centromere protein P)
- DEDD2 (death effector domain containing 2)
- TNPO3 (transportin 3)
- SPEG (striated muscle enriched protein kinase)
- KRT78 (keratin 78)
- LMX1B (LIM homeobox transcription factor 1 beta)
- KLK10 (kallikrein related peptidase 10)
- PCDH10 (protocadherin 10)
- SPIN1 (spindlin 1)
- B3GAT3 (beta-1,3-glucuronyltransferase 3)
- ZSWIM5 (zinc finger SWIM-type containing 5)
- ADAMTS10 (ADAM metallopeptidase with thrombospondin type 1 motif 10)
- LZTS3 (leucine zipper tumor suppressor family member 3)
- HDAC4 (histone deacetylase 4)
- CYP20A1 (cytochrome P450 family 20 subfamily A member 1)
- ZNF641 (zinc finger protein 641)
- CDC42SE2 (CDC42 small effector 2)
- FBXO33 (F-box protein 33)
- SLC12A5 (solute carrier family 12 member 5)
- PARVA (parvin alpha)
- RNF24 (ring finger protein 24)
- HES7 (hes family bHLH transcription factor 7)
- ATG2A (autophagy related 2A)
- CANT1 (calcium activated nucleotidase 1)
- RAB3B (RAB3B, member RAS oncogene family)
- NFYA (nuclear transcription factor Y subunit alpha)
- SLC9A1 (solute carrier family 9 member A1)
- UNC5D (unc-5 netrin receptor D)
- DLG1 (discs large MAGUK scaffold protein 1)
- FGF7 (fibroblast growth factor 7)
- CRTAP (cartilage associated protein)
- SNX22 (sorting nexin 22)
- KCNQ3 (potassium voltage-gated channel subfamily Q member 3)
- NSL1 (NSL1 component of MIS12 kinetochore complex)
- SLC25A53 (solute carrier family 25 member 53)
- KIF1C (kinesin family member 1C)
- GABRA4 (gamma-aminobutyric acid type A receptor subunit alpha4)
- GAS7 (growth arrest specific 7)
- FHDC1 (FH2 domain containing 1)
- ZNF740 (zinc finger protein 740)
- TSHZ2 (teashirt zinc finger homeobox 2)
- CELF5 (CUGBP Elav-like family member 5)
- KCNQ4 (potassium voltage-gated channel subfamily Q member 4)
- BACE1 (beta-secretase 1)
- HNRNPU (heterogeneous nuclear ribonucleoprotein U)
- CLIP3 (CAP-Gly domain containing linker protein 3)
- ST8SIA4 (ST8 alpha-N-acetyl-neuraminide alpha-2,8-sialyltransferase 4)
- EDNRA (endothelin receptor type A)
- NFIX (nuclear factor I X)
- MYT1L (myelin transcription factor 1 like)
- RANBP10 (RAN binding protein 10)
- SOCS7 (suppressor of cytokine signaling 7)
- GATC (glutamyl-tRNA amidotransferase subunit C)
- CACNA1C (calcium voltage-gated channel subunit alpha1 C)
- SLC39A14 (solute carrier family 39 member 14)
- IFFO2 (intermediate filament family orphan 2)
- N4BP3 (NEDD4 binding protein 3)
- STUM (stum, mechanosensory transduction mediator homolog)

Link: http://www.targetscan.org/cgi-bin/targetscan/vert_70/targetscan.cgi?mirg=hsa-miR-4265
